# positive regulation of cellular biosynthetic process (GO:0031328)

Organism: Caenorhabditis elegans
Source: WormEnrichr library GO Biological Process 2018
Set type: genes annotated to a Gene Ontology biological process

Genes (11):
fib-1, bckd-1B, smg-4, unc-62, cnep-1, ruvb-1, ife-2, let-363, pha-4, dbt-1, nepr-1
